Organism: Mus musculus
Source: Mouse Genome Informatics, Mammalian Phenotype annotations of single-gene genotypes
Further genes annotated only to more specific terms: 476

Genes whose perturbation gives this phenotype (39):
- Adm (adrenomedullin): Adm<tm1Unc>/Adm<tm1Unc> PMID:11149956; Adm<tm1Hku>/Adm<tm1Hku> PMID:11602502
- Aldh1a2 (aldehyde dehydrogenase family 1, subfamily A2): Aldh1a2<tm1Dll>/Aldh1a2<tm1Dll> PMID:12563036; Aldh1a2<tm1Dll>/Aldh1a2<tm1Ipc> PMID:12563036
- Atp11a (ATPase, class VI, type 11A): Atp11a<tm1a(KOMP)Wtsi>/Atp11a<tm1a(KOMP)Wtsi>
- Bmp4 (bone morphogenetic protein 4): Bmp4<tm2Blh>/Bmp4<+> PMID:16100039
- Bmp5 (bone morphogenetic protein 5): Bmp5<se>/Bmp5<se> PMID:5692092
- Ccn1 (cellular communication network factor 1): Ccn1<tm1Lfl>/Ccn1<tm1Lfl> PMID:12446788
- Chrd (chordin): Chrd<tm1Emdr>/Chrd<tm1Emdr> PMID:12810603
- Dll4 (delta like canonical Notch ligand 4): Dll4<tm1Jrt>/Dll4<tm1Jrt> PMID:15466159
- Ece1 (endothelin converting enzyme 1): Ece1<tm1Reh>/Ece1<tm1Reh> PMID:9649553
- Ednra (endothelin receptor type A): Ednra<tm1Ywa>/Ednra<tm1Ywa> PMID:9649553
- Efemp2 (epidermal growth factor-containing fibulin-like extracellular matrix protein 2): Efemp2<tm1Dgen>/Efemp2<tm1Dgen> PMID:16478991
- Eln (elastin): Eln<tm1Dyl>/Eln<tm1Dyl> PMID:9607766; Eln<tm1Dyl>/Eln<+> PMID:14597767
- Ghr (growth hormone receptor): Ghr<tm1Jjk>/Ghr<tm1Jjk> PMID:19269870
- Gpr180 (G protein-coupled receptor 180): Gpr180<tm1Ynak>/Gpr180<tm1Ynak> PMID:12538434
- Hmox1 (heme oxygenase 1): Hmox1<tm1Mlee>/Hmox1<tm1Mlee> PMID:11385506
- hph1 (hyperphenylalaninemia 1): hph1/hph1 PMID:15824199
- Kank4 (KN motif and ankyrin repeat domains 4): Kank4<em1Jhhu>/Kank4<em1Jhhu> PMID:35477278
- Kctd10 (potassium channel tetramerisation domain containing 10): Kctd10<tm1.2Zji>/Kctd10<tm1.2Zji> PMID:25401743
- Krit1 (KRIT1, ankyrin repeat containing): Krit1<tm1Dmar>/Krit1<tm1Dmar> PMID:14993192
- Mgp (matrix Gla protein): Mgp<tm1Kry>/Mgp<tm1Kry> PMID:23994172
- Mirc32: Mirc32<tm1Thbr>/Mirc32<tm1Thbr> PMID:19690389
- Mrtfb (myocardin related transcription factor B): Mrtfb<tm1.1Msp>/Mrtfb<tm1.1Msp> PMID:22899851
- Notch1 (notch 1): Notch1<tm2Agt>/Notch1<tm2Agt> PMID:15107403
- Notch3 (notch 3): Notch3<tm1Grid>/Notch3<tm1Grid> PMID:15545631; Notch3<tm1.1Dwr>/Notch3<tm1.1Dwr> PMID:21940951; Notch3<tm1.1Dwr>/Notch3<+> PMID:21940951
- Pam (peptidylglycine alpha-amidating monooxygenase): Pam<tm1Jep>/Pam<tm1Jep> PMID:16225857
- Pdgfb (platelet derived growth factor subunit B): Pdgfb<tm1Cbet>/Pdgfb<tm1Cbet> PMID:7958863
- Pitx1 (paired-like homeodomain transcription factor 1): Pitx1<tm1Rsd>/Pitx1<+> PMID:21775501
- Plxnd1 (plexin D1): Plxnd1<tm1Joe>/Plxnd1<tm1Joe> PMID:15239958
- Prrx1 (paired related homeobox 1): Prrx1<tm1Tex>/Prrx1<tm1Tex> PMID:10664157
- Ramp2 (receptor (calcitonin) activity modifying protein 2): Ramp2<tm1.1Tash>/Ramp2<tm1.1Tash> PMID:18097473
- Ripply3 (ripply transcriptional repressor 3): Ripply3<tm1Sjt>/Ripply3<tm1Sjt> PMID:21177346
- S1pr1 (sphingosine-1-phosphate receptor 1): S1pr1<tm1Rlp>/S1pr1<tm1Rlp> PMID:22975327
- Sh3pxd2a (SH3 and PX domains 2A): Sh3pxd2a<tm1b(EUCOMM)Wtsi>/Sh3pxd2a<tm1b(EUCOMM)Wtsi>
- Slc2a10 (solute carrier family 2 (facilitated glucose transporter), member 10): Slc2a10<G128E>/Slc2a10<G128E> PMID:19028722
- Stk39 (serine/threonine kinase 39): Stk39<tm2.1Arte>/Stk39<tm2.1Arte> PMID:25994507
- Timp3 (tissue inhibitor of metalloproteinase 3): Timp3<tm1Osya>/Timp3<tm1Osya> PMID:23524300
- Tlr4 (toll-like receptor 4): Tlr4<Lps-d>/Tlr4<Lps-d> PMID:14699006
- Tulp4 (TUB like protein 4): Tulp4<tm1a(KOMP)Wtsi>/Tulp4<tm1a(KOMP)Wtsi> PMID:38115643; Tulp4<tm1a(KOMP)Wtsi>/Tulp4<+> PMID:38115643
- Vegfa (vascular endothelial growth factor A): Vegfa<tm1Pec>/Vegfa<tm1Pec> PMID:11827992

Phenotype: abnormal artery morphology
any structural anomaly of the blood vessels that carry blood away from the heart
Identifier: MP:0002191
Synonyms: abnormal arteries morpholgy
Parent terms: is a abnormal blood vessel morphology
Child terms with annotated genes: abnormal pulmonary artery morphology (77); abnormal pulmonary trunk morphology (15); abnormal artery development (139); arteriosclerosis (18); abnormal susceptibility to atherosclerosis (18); calcified artery (11); artery occlusion (1); artery stenosis (40); abnormal systemic artery morphology (369); abnormal ophthalmic artery morphology (6); increased artery tortuosity (1)
